Disease: brain malformation renal syndrome
Species: Rattus norvegicus
Database: Rat Genome Database disease ontology annotations
Description: A syndrome characterized by brain abnormalities, Dandy-Walker malformation, and renal dysplasia that has material basis in homozygous mutation in the EXOC3L2 gene on chromosome 19q13.
Identifier: DOID:0070850
Synonyms: BMRS; EXOC3L2-RELATED CONDITION
Parent terms: is a autosomal recessive disease; is a kidney disease; is a Nervous System Malformations
Evidence codes: ISO sequence orthology

Genes annotated directly (1):
- Exoc3l2 (exocyst complex component 3-like 2): ISO from ClinVar; ISO from OMIM
